Organism: Danio rerio
Source: Alliance of Genome Resources curated wild-type expression
Aspect: zebrafish anatomy

Genes expressed here (32):
- otog (otogelin): (Larval:Protruding-mouth, RNA in situ) PMID:36092694; (Hatching:Long-pec, RNA in situ) PMID:25758224; 1 more
- sox2 (SRY-box transcription factor 2): (Pharyngula:Prim-5, RNA in situ) PMID:25473832
- atf5a (activating transcription factor 5a): (Larval:Day 5, RNA in situ) PMID:32663618; (Larval:Protruding-mouth, RNA in situ) PMID:32663618; 1 more
- dacha (dachshund a): (Hatching:Long-pec, RNA in situ) PMID:11850192
- ptch1 (patched 1): (Hatching:Long-pec, RNA in situ) PMID:19540935
- svila (supervillin a): (Larval:Day 4, RNA in situ) PMID:27415442
- dre-mir-183 (microRNA 183): (Hatching:Long-pec, RNA in situ) PMID:20203184
- atf5b (activating transcription factor 5b): (Larval:Protruding-mouth, RNA in situ) PMID:32663618; (Larval:Day 5, RNA in situ) PMID:32663618; 1 more
- svilc (supervillin c): (Larval:Day 4, RNA in situ) PMID:27415442
- atoh1a (atonal bHLH transcription factor 1a): (Pharyngula:Prim-5, RNA in situ) PMID:25473832; (Pharyngula:Prim-5, RNA in situ) PMID:23152625; 4 more
- trmu (tRNA 5-methylaminomethyl-2-thiouridylate methyltransferase): (Larval:Day 5, RNA in situ) PMID:30137487
- atp1b2b (ATPase Na+/K+ transporting subunit beta 2b): (Pharyngula:Prim-5, RNA in situ) PMID:20043901; (Hatching:Long-pec, RNA in situ) PMID:20043901; 1 more
- smpx (small muscle protein X-linked): (Hatching:Long-pec, immunohistochemistry) PMID:32197943; (Pharyngula:Prim-25, RNA in situ) PMID:32197943; 1 more
- hhip (hedgehog interacting protein): (Pharyngula:High-pec, RNA in situ) PMID:19540935; (Hatching:Long-pec, RNA in situ) PMID:19540935
- fgf8a (fibroblast growth factor 8a): (Pharyngula:Prim-5, RNA in situ) PMID:20146251
- stm (starmaker): (Larval:Day 4, RNA in situ) PMID:21829695; (Hatching:Long-pec, RNA in situ) PMID:36092694; 1 more
- rbm24a (RNA binding motif protein 24a): (Pharyngula:Prim-5, RNA in situ) PMID:33036919
- coch (coagulation factor C homolog, cochlin (Limulus polyphemus)): (Larval:Day 5, RNA in situ) PMID:34244442; (Larval:Day 5, immunohistochemistry) PMID:34244442
- dre-mir-182 (microRNA 182): (Hatching:Long-pec, RNA in situ) PMID:20203184
- pgk1 (phosphoglycerate kinase 1): (Pharyngula:Prim-5, RNA in situ) PMID:32338604; (Pharyngula:Prim-25, RNA in situ) PMID:32338604; 1 more
- otomp (otolith matrix protein): (Larval:Day 4, RNA in situ) PMID:21829695; (Hatching:Long-pec, RNA in situ) PMID:36092694
- tectb (tectorin beta): (Hatching:Long-pec, RNA in situ) PMID:21829695; (Larval:Day 5, RNA in situ) PMID:21829695; 2 more
- ush1c (Usher syndrome 1C): (Larval:Protruding-mouth, immunohistochemistry) PMID:21757509
- igfbp3 (insulin like growth factor binding protein 3): (Hatching:Long-pec, RNA in situ) PMID:18178530
- cdh2 (cadherin 2, type 1, N-cadherin (neuronal)): (Hatching:Long-pec, immunohistochemistry) PMID:17158919
- dre-mir-96 (microRNA 96): (Hatching:Long-pec, RNA in situ) PMID:20203184
- lhfpl5a (LHFPL tetraspan subfamily member 5a): (Pharyngula:Prim-5, RNA in situ) PMID:32009898; (Hatching:Long-pec, RNA in situ) PMID:32009898
- tecta (tectorin alpha): (Pharyngula:Prim-5, RNA in situ) PMID:25473832; (Pharyngula:Prim-15, RNA in situ) PMID:25473832; 1 more
- mir141 (microRNA 141): (Larval:Protruding-mouth, RNA in situ) PMID:25036163
- sparc (secreted protein, acidic, cysteine-rich (osteonectin)): (Hatching:Long-pec, RNA in situ) PMID:18784957
- kcng4b (potassium voltage-gated channel modifier subfamily G member 4b): (Pharyngula:Prim-5, RNA in situ) PMID:38492873
- tomt (transmembrane O-methyltransferase): (Pharyngula:Prim-5, RNA in situ) PMID:28534737

Further genes annotated to more specific terms (6):
atp2b1a cd74a clrn1 myo7aa ntrk2b tmc2a

Structure: posterior macula
Macula that is located in the developing posterior inner ear, and gives rise to the macula neglecta and the macula saccule. (See Anatomical Atlas entry for sensory patches of the ear by T. Whitfield.)
Identifier: ZFA:0000558
Synonyms: pm; posterior sensory patch; posteromedial macula
Parent terms: is a macula; part of macula communis
Child terms with annotated genes: hair cell posterior macula (9)
